Organism: Schizosaccharomyces pombe
Source: PomBase single-locus phenotype annotations

Genes whose perturbation gives this phenotype (1):
- pof10 (F-box/WD repeat protein Pof10): pof10+ (wild_type, Overexpression, microscopy) PMID:11820777

Further genes annotated to more specific terms (5):
- bgs1 (primary septum and spore wall linear 1,3-beta-glucan synthase catalytic subunit Bgs1)
- byr4 (two-component GAP Byr4)
- myo2 (myosin II heavy chain myo2)
- rho1 (Rho family GTPase Rho1)
- sbg1 (actinomyosin ring linker protein Sbg1)

Phenotype: inviable branched, swollen, elongated vegetative cell
A cell morphology phenotype observed in the vegetative growth phase of the life cycle in which a cell is inviable, branched, septated, and has a larger volume and is longer, than normal. In a swollen cell, both length and diameter may be greater than normal, although the cell is only considered elongated if the length:diameter ratio is also greater than normal.
Identifier: FYPO:0004494
Synonyms: inviable branched, elongated, swollen vegetative cell; inviable branched, swollen, elongated cell during vegetative growth; lethal; branched, swollen, elongated vegetative cell
Parent terms: is a inviable elongated vegetative cell; is a branched, elongated cell; is a inviable swollen elongated vegetative cell; is a inviable branched, swollen vegetative cell
Child terms with annotated genes: inviable after spore germination, without cell division, with swollen, branched, elongated germ tube (4); inviable branched, swollen, elongated, multiseptate vegetative cell (2)
